Organism: Homo sapiens
Source: MSigDB 2026.2.Hs, GO biological process

Members (193):
OTUB1 DGKQ RPS6KA4 FBXO9 RHEBL1 UBE3A KRAS SRC MIRLET7F1 EP300 GSK3A PRKAA2 NCKAP1L AXIN1 GABARAP SEH1L TSC1 UBR2 PDCD6 MRAS PRKACB SPAAR TREM2 IGBP1C RHEB
SZT2 DYRK3 MIR199A1 SLC38A9 CARD11 GOLPH3 OGT YWHAZ SACK1D EPM2A RRAGD PIP4P1 STAMBPL1 OTUD7B RNF167 DDIT4 LAMTOR3 GATA3 TULP3 DEPDC5 RPS6KA5 RRAGB LARS1 USP32 CSNK1A1
LAMTOR2 ATP6V1D SAR1B CTNS RELN SEC13 KICS2 PRR5L CUL3 XBP1 GNA12 LEP ATXN3L F7 KLHL22 ATP6V0D1 PRR5 MAT2A STK11 TTI1 TBCK RPS6 LARP1 FNIP1 CRYBA1
BMAL1 SAMTOR TMEM127 RNF152 RRAGC GSK3B TIPRL TBK1 NPC1 CASTOR3P SH3BP4 GPR137 WDR24 GPAT3 VHL CCL5 MAPKAPK5 FNIP2 CLEC16A HTR6 RPS6KB2 AKT1 CASTOR1 USP7 SIRT1
STING1 RICTOR YWHAG MLST8 DISC1 ATXN3 ARMH4 LIN28A WAC PINK1 PRKAA1 CUL1 UBE2D1 RBX1 SESN2 ATP6V0C PIM1 CCDC88A HDAC3 SESN1 LAMTOR4 ENDOG SESN3 FLCN LAMTOR1
ARF5 SMCR8 MAPK3 TBC1D7 SAR1A ARAF PREX2 ATP6V1A NPRL3 F10 ROS1 RFFL MTOR DEPTOR TIPE1 RPTOR EIF4EBP1 RPS6KA1 PSENEN SIK3 ATP6AP1 MAPKAP1 UBE2N WDR59 ATP6V1E1
CASTOR2 SRMS PKHD1 NLK RPS6KB1 RPS6KA2 SKP1 RRAGA USP6 USP4 UBR1 PRKACA MINAR1 ITFG2 SYK PELI1 KPTN RPS6KA6 GPR155 NPRL2 IGBP1 C9orf72 GPR137B LAMTOR5 EIF4EBP2
PRMT1 GAS6 UBE2W PIK3CA ATM SYAP1 TSC2 MEAK7 GPR137C USP9X PIH1D1 OTUD5 RPS6KA3 GBA1 PREX1 MIOS AKT1S1 F3

Gene set: GOBP_TOR_SIGNALING
TOR signaling
Exact source: GO:0031929
